Rab geranylgeranyltransferase activity
Homo sapiens, Harmonizome dataset GO Molecular Function Annotations 2025

Catalysis of the reaction: 2 geranylgeranyl diphosphate + protein-cysteine = 2 S-geranylgeranyl-protein + 2 diphosphate. This reaction is the formation of two thioether linkages between the C-1 atom of the geranylgeranyl groups and two cysteine residues within the terminal sequence motifs XXCC, XCXC or CCXX. Known substrates include Ras-related GTPases of a single family and the Rab family. (Gene Ontology, GO_0004663)

Link: http://amigo.geneontology.org/amigo/term/GO:0004663
Set type: molecular function
Association: gene-molecular function associations from curated gene annotations
Measurement: association by literature curation

Genes (4):
RABGGTA, PTAR1, MPZ, RABGGTB
